meningitis
Danio rerio, Alliance of Genome Resources disease annotations

A central nervous system disease that is characterized by an inflammation of the pia-arachnoid meninges. It can be caused by growth of bacteria, fungi, or parasites within the subarachnoid space or by the growth of bacteria or viruses within the meningeal or ependymal cells.

Identifier: DOID:9471
Synonyms: meningitides; pachymeningitides; pachymeningitis
Parent terms: is a central nervous system disease; is a Inflammation
Child terms with annotated genes: fungal meningitis (5); bacterial meningitis (38)
Evidence codes: IEA electronic annotation

Associated genes (8):
- igf2a (insulin like growth factor 2a): marker via orthology, IEA based on IGF2 (Hsa)
- si:ch211-226m16.2 (si:ch211-226m16.2): marker via orthology, IEA based on Chi3l1 (Rno)
- gstp1.2 (glutathione S-transferase pi 1.2): marker via orthology, IEA based on GSTP1 (Hsa)
- plaub (plasminogen activator, urokinase b): marker via orthology, IEA based on PLAU (Hsa)
- igf2b (insulin like growth factor 2b): marker via orthology, IEA based on IGF2 (Hsa)
- hcn2b (hyperpolarization activated cyclic nucleotide gated potassium and sodium channel 2b): marker via orthology, IEA based on Hcn2 (Rno)
- gstp1.1 (glutathione S-transferase pi 1.1): marker via orthology, IEA based on GSTP1 (Hsa)
- plaua (plasminogen activator, urokinase a): marker via orthology, IEA based on PLAU (Hsa)

Further genes annotated to more specific terms (42):
ache, apcs, bdnf, crp3, crp4, crp5, crp6, crp7, cysltr1, cysltr2a, cysltr2b, hbl1, hbl2, hbl4, il4r.1, il6, im:7151449, irak4, lgals3a, lgals3b, lgals9l1, lgals9l3, lgals9l4, lgals9l5, lgals9l6,
marco, mbl2, mmp13b, mmp2, mmp9, ngfa, ngfb, nod2, ntrk2a, parp1, rela, s100b, serping1, si:ch211-241b2.5, tlr2, tlr4ba, tnfa
